anterior commissure morphogenesis (GO:0021960)
Danio rerio, FishEnrichr library GO Biological Process GeneRIF Predicted zscore

Set type: genes predicted for the term from their co-expression with genes already linked to it

Genes (30):
ldb2a, col4a5, tgfb1a, col9a1b, tcf7l2, egf, ihhb, col4a6, col1a2, slc6a5, col2a1a, fgfr3, scube1, entpd5a, crabp2a, rasl11b, lgr4, tgfbi, ngs, abcc6a, col1a1b, col11a2, col2a1b, lhx9, sparc,
ntn1b, bmp3, shhb, fgfr2, igfbp3
